GO term: positive regulation of mitochondrial RNA catabolic process
Species: Danio rerio
Database: Gene Ontology annotations
Description: Any process that activates or increases the frequency, rate or extent of the chemical reactions and pathways involving catabolism in the mitochondrion of RNA transcribed from the mitochondrial genome.
Identifier: GO:0000962
Parent terms: is a regulation of mitochondrial RNA catabolic process; is a positive regulation of catabolic process; is a positive regulation of RNA metabolic process
Regulates: positively regulates mitochondrial RNA catabolic process
Aspect: biological process
Evidence codes: ISS sequence or structural similarity

Genes annotated directly (1):
- supv3l1 (SUV3-like helicase): involved in, ISS
